Compounds and their targets, DGIdb
Organism: Homo sapiens

AZD-9977: NR3C2 (inhibitor; GuideToPharmacology)
ESAXERENONE: NR3C2 (inhibitor; GuideToPharmacology)
RU28318: NR3C2 (inhibitor; GuideToPharmacology)
OCEDURENONE: NR3C2 (inhibitor; GuideToPharmacology, TTD)
BALCINRENONE: NR3C2 (modulator; ChEMBL)
CYTOSPORONE B: NR4A1 (DTC)
COMPOUND 108 [PMID: 37918435]: NR4A2 (agonist; GuideToPharmacology)
COMPOUND 29 [VIETOR, ET AL., 2023]: NR4A2 (agonist; GuideToPharmacology)
COMPOUND 111 [PMID: 37918435]: NR4A3 (agonist; GuideToPharmacology); NR4A1 (agonist; GuideToPharmacology); NR4A2 (agonist; GuideToPharmacology)
BASIC FIBROBLAST GROWTH FACTOR: NR5A1 (NCI); SLC2A1 (NCI)
GSK8470: NR5A2 (DTC)
TDR79154: NR5A2 (DTC); NR5A1 (DTC)
COMPOUND 6N [PMID: 31419141]: NR5A2 (agonist; GuideToPharmacology)
RJW100: NR5A2 (agonist; GuideToPharmacology); NR5A1 (agonist; GuideToPharmacology)
PRECLINICAL: NRAS (DoCM); BRAF (DoCM); FGFR2 (DoCM)
BI-1347: NRAS (JAX-CKB)
IK-595: NRAS (JAX-CKB)
CHELIDONINE: NRAS (JAX-CKB)
N-Arachidonoyl Dopamine: NRAS (JAX-CKB)
3144: NRAS (JAX-CKB)
UCM-1336: NRAS (JAX-CKB)
NST-628: NRAS (JAX-CKB)
ICOVAMENIB: NRAS (JAX-CKB)
TUNLAMETINIB: NRAS (JAX-CKB); BRAF (CIViC, JAX-CKB)
BRAF INHIBITOR BGB-3245: NRAS (JAX-CKB); BRAF (JAX-CKB)
YM-254890: NRAS (JAX-CKB); BRAF (JAX-CKB)
MEK 1/2 INHIBITOR FCN-159: NRAS (JAX-CKB); BRAF (JAX-CKB)
SBI-0640726: NRAS (JAX-CKB); BRAF (JAX-CKB)
SBI-0640756: NRAS (JAX-CKB); BRAF (JAX-CKB); CDKN2A (JAX-CKB)
PLX7904: NRAS (JAX-CKB); BRAF (JAX-CKB); HRAS (JAX-CKB)
RINETERKIB: NRAS (JAX-CKB); BRAF (JAX-CKB); MAPK1 (inhibitor; GuideToPharmacology)
AZ628: NRAS (JAX-CKB); BRAF (inhibitor; DTC, GuideToPharmacology, JAX-CKB); YES1 (DTC)
BIVALENT BRD4 INHIBITOR AZD5153: NRAS (JAX-CKB); BRD4 (TTD)
ANTI-CD19 CAR T CELLS PREPARATION: NRAS (JAX-CKB); CD19 (TTD)
FUTUXIMAB/MODOTUXIMAB MIXTURE: NRAS (JAX-CKB); EGFR (antibody; CIViC, MyCancerGenome, TdgClinicalTrial); BRAF (JAX-CKB)
KRAS G12D INHIBITOR MRTX1133: NRAS (JAX-CKB); HRAS (JAX-CKB)
ERK1/2 INHIBITOR ERAS-007: NRAS (JAX-CKB); HRAS (JAX-CKB); BRAF (JAX-CKB)
SOTORASIB: NRAS (JAX-CKB); HRAS (JAX-CKB); KRAS (inhibitor; CIViC, ChEMBL, GuideToPharmacology, PharmGKB)
BI-69A11: NRAS (JAX-CKB); PTEN (JAX-CKB); BRAF (JAX-CKB)
GI-4000: NRAS (JAX-CKB, TTD); KRAS (TdgClinicalTrial)
